HOXD3 (homeobox D3)
Homo sapiens, ChEA3 tissue library, lung

Content: genes co-expressed with the factor in samples of this tissue

Co-expressed genes (300):
HOXD9, KIF1A, HOXD11, DDN, C2CD4C, CACNA1B, CHRNB2, RIPPLY2, FEV, HOXC10, KIF5A, KCNQ2, SNAP25, SULT4A1, SCRT1, SYT6, BRSK2, ADRA2C, CDK5R2, HOXA10, CDX2, RAB39A, UBE2QL1, PPM1E, LHFPL4,
CDH22, AC009336.19, SEPTIN3, SEMA6C, ANKRD63, XKR7, ACTL6B, HMX3, NKAIN1, CERS6, HOXD13, DPYSL5, HAPLN2, SLC8A2, ISL2, CDCA8, HCN3, UNC13A, KIF4B, KCNK15, NCAPD3, LHX2, FOXN4, GPHN, BRME1,
NRG2, SNRNP200, DHX37, ENHO, VAX2, NRXN2, DLGAP3, HOXA9, RAD54L, ANP32E, HJURP, ATXN7L2, CALR3, CELSR3, CCDC92B, UBE2S, TMEM179, EZH2, RIMBP2, CT62, ARMH4, ANKRD13B, KIFC1, CARMIL3, TROAP,
MSH2, RTEL1, HMX2, GBX2, MNX1, SCML2, SYP, MAZ, INCENP, MAPK8IP2, RP11-474G23.1, AC005307.3, RAD51AP1, FIGNL2, LRPPRC, POU2F3, GATA4, RFC5, RSPO4, HES6, RP11-96L14.8, CTPS1, CROCCP2, PHF21B, DLL3,
DDX12P, RCC1, TUBA1B, CDK8, WASF1, WDR4, RBM19, H2BC13, MYO19, WDR70, SMG5, ADAM22, HOXA11, GDAP1L1, PRDM13, TMEM198, GAL3ST3, FANCA, HNRNPA2B1, ZNF775, RP11-109L13.5, RP11-22B23.1, AC145212.1, KBTBD11, RPS6KB2,
LRRC14B, B4GALNT1, DNAJC11, PITX3, HOXC4, CTB-60B18.22, AC006486.9, MYBBP1A, RP11-49P4.7, OGDHL, FOXL2, CRMP1, HOXC9, FBXO41, RRP7BP, RBM15, DPYSL3, MCM3, PDE2A, CAMKV, CTD-2139B15.1, LINGO1, CHTF18, PCDH8, H1-10,
ATP1A3, TFAP2A, PRKDC, CPLX1, C1QL4, BSN, AURKB, TUBB2B, OR10AE3P, PPAN, TUBGCP3, CDCA3, FOXO6, TMEM74, EMG1, DAP3, DDX11, HOXC11, KHDC4, HOXD4, H1-0, EFNA3, KCNC1, PODXL2, POU2AF2,
FOXD3, RPS21, NCAPG2, OR8B9P, PDZD4, CBX2, MATN1, TPBGL, H2AC3P, WRN, DNAAF19, QRFPR, ANO7, CKS1B, H2AC11, SKOR1, RFC3, AC006538.4, RP11-145E5.5, PROX1, BMX, UNCX, PPAT, ACAD9, H2BC7,
NCAN, CEP131, SRL, SLC45A1, IL17RB, AC093838.4, SRSF10, LA16C-60H5.7, ASPHD1, AVIL, SART3, UBE2C, EN2, TRIM37, ATF5, ESPN, NBPF1, SYCP2L, KCNH2, CRH, MBLAC1, ZNF282, RPRD1A, IQGAP3, PUS1,
BOLA2P1, NXPH4, H2BC4, TEDC2, PTCD3, ID3, PKMYT1, HOXC5, H3C8, SHISA7, WT1, RP4-604G5.3, RP5-862P8.3, IGSF21, UFSP1, TEKT4P2, RP11-262H14.5, VSIG8, UBE2T, CTB-14A14.2, SACK1D, AF131216.1, MELK, ZNRF2P3, POLE,
RIMS3, PYY2, CELF3, DNAJC6, MCIDAS, H2AC10P, MTCL3, PSD2, CBS, DBF4B, DAMA-236L13.20, PLEKHG5, NOP2, MYB, CCDC137, WDR62, INSM1, IGHMBP2, FANCG, SCAMP5, USP39, ZKSCAN2, HOXD10, KISS1R, IGF2BP3,
RNGTT, GPRIN1, PUS7, JAG2, KCNJ4, DNMT1, CEP85, AC018712.2, DDX1, BRSK1, RRM2, LBX1, NCAM1, MCM7, AJM1, SNAP91, STMN3, DDX27, B4GALNT4, RP11-475E11.9, CLPSL2, RPTOR, TMEM121B, CAMK2N2, OTP
